microRNA set: regulation of mRNA export from nucleus (GO:0010793)
Species: Rattus norvegicus
Database: miEAA, GO Annotations indirect mature

microRNAs (1):
rno-miR-132-5p
